Organism: Rattus norvegicus
Source: miEAA, miRWalk GO mature

microRNAs (1):
- rno-miR-1-3p

microRNA set: GO0030660 golgi associated vesicle membrane
